cell septum
Aspergillus nidulans FGSC A4, Gene Ontology annotations

A structure composed of peptidoglycan and often chitin in addition to other materials. It usually forms perpendicular to the long axis of a cell or hypha and grows centripetally from the cell wall to the center of the cell and often functions in the compartmentalization of a cell into two daughter cells.

Identifier: GO:0030428
Synonyms: cross wall
Parent terms: is a cellular anatomical structure
Child terms with annotated genes: porous cell septum (2); division septum (8)
Aspect: cellular component
Evidence codes: EXP inferred from experiment; IBA biological aspect of ancestor; IDA direct assay; IEA electronic annotation; ISS sequence or structural similarity

Genes annotated directly (26):
- ANIA_04698 (protein SPA3): is active in, IBA | located in, IDA PMID:24451264
- nudA (dynein heavy chain): located in, IDA PMID:12519184
- ANIA_05873 (protein gcpB): located in, IDA PMID:19861490
- ANIA_00799 (uncharacterized protein): is active in, IBA
- capA (adenylate cyclase-binding protein): part of, IEA
- bimG: located in, IDA PMID:12207691
- ANIA_04484 (protein SPA13): located in, IDA PMID:24451264
- alcS: located in, EXP PMID:16531087; IEA
- palI: located in, IDA PMID:17951518
- chsB (chitin synthase class II): located in, EXP PMID:25955346; IDA PMID:19411617; IEA | is active in, IBA
- aspE (septin): located in, IDA PMID:24664283
- chsC: is active in, IBA | located in, IDA PMID:15947204; IEA
- cdcA (phosphoprotein phosphatase CDC14): located in, IEA
- chsA (chitin synthase class I): located in, EXP PMID:15947204; IEA | is active in, IBA
- ANIA_07077 (uncharacterized protein): located in, IDA PMID:19443549
- ANIA_01948 (protein SPA10): is active in, IBA | located in, IDA PMID:24451264
- csmB (protein csmB): is active in, IBA | located in, IDA PMID:16468983; IEA
- ANIA_04367 (chitin synthase chsF): is active in, IBA
- ANIA_08751 (serine/threonine-protein kinase sidB): located in, IDA PMID:16624915
- teaR (protein teaR): located in, IDA PMID:18003978
- nimA: colocalizes with, IDA PMID:24451264
- hex1: located in, IEA; ISS
- pkcA (protein kinase C pkcA): located in, IDA PMID:17118679
- ANIA_00472 (endo-1,3(4)-beta-glucanase engA): is active in, IBA
- csmA: located in, EXP PMID:15703213; EXP PMID:25955346; IDA PMID:16468983; IEA | is active in, IBA
- myoA: located in, IDA PMID:10658211; IEA

Further genes annotated to more specific terms (8):
- ANIA_02447 (protein artE)
- ANIA_04189 (putative mitogen-activated protein kinase kinase mkkA)
- ANIA_05592 (Rho family guanine nucleotide exchange factor CDC24)
- ANIA_05677 (GTPase-activating protein RGD2)
- ANIA_07576 (GTPase-activating protein LRG1)
- ANIA_10061 (exocyst complex component Sec10 family protein)
- ANIA_10735 (uncharacterized protein)
- rhoC
